Gene list: 5q-syndrome
Species: Homo sapiens
Database: Enrichr library DisGeNET
Set type: genes associated with a disease
Resource: https://www.disgenet.org

Genes (35):
ANXA5, ATOX1, ATXN1, CD14, CD34, CD74, CSF1R, CSF2, EGR1, F2R, FGF1, FLI1, GLRA1, HSPA4, HSPA9, HTC2, IL12B, IL3, IL5, IRF1, JAK2, KITLG, KLF1, LAMC2, MIR145,
MIR146A, MYD88, NPM1, RARS1, RPS14, SH3TC2, SPARC, TP53, TRPM1, TTN
